# methionyl-tRNA formyltransferase activity

Organism: Sus scrofa
Source: Gene Ontology annotations
Aspect: molecular function
Evidence codes: IBA biological aspect of ancestor; IEA electronic annotation

Catalysis of the reaction: 10-formyltetrahydrofolate + L-methionyl-tRNA + H2O = tetrahydrofolate + N-formylmethionyl-tRNA.

Genes annotated directly (1):
- MTFMT (mitochondrial methionyl-tRNA formyltransferase): enables, IEA; IBA

Identifier: GO:0004479
Parent terms: is a hydroxymethyl-, formyl- and related transferase activity; is a catalytic activity, acting on a tRNA
